negative regulation of arginine catabolic process (GO:1900082)
Mus musculus, miEAA, GO Annotations mature

microRNAs (1):
mmu-miR-21a-5p
